Organism: Homo sapiens
Source: miEAA, GO Annotations mature

microRNAs (3):
hsa-miR-16-5p, hsa-miR-15a-5p, hsa-miR-27b-5p

microRNA set: positive regulation of intrinsic apoptotic signaling pathway (GO:2001244)
